# dolichyl monophosphate biosynthetic process

Organism: Dictyostelium discoideum
Source: Gene Ontology annotations
Aspect: biological process
Evidence codes: IBA biological aspect of ancestor; IEA electronic annotation

The chemical reactions and pathways resulting in the formation of dolichyl monophosphate, a phosphorylated dolichol derivative.

Genes annotated directly (4):
- DDB_G0285681 (hypothetical protein): involved in, IBA
- DDB_G0285689 (hypothetical protein): involved in, IBA
- DDB_G0284423 (hypothetical protein): involved in, IEA; IBA
- DDB_G0271830 (hypothetical protein): involved in, IEA; IBA

Identifier: GO:0043048
Synonyms: dolichyl monophosphate anabolism; dolichyl monophosphate biosynthesis; dolichyl monophosphate formation; dolichyl monophosphate synthesis
Parent terms: is a phospholipid biosynthetic process
